Organism: Gallus gallus
Source: Gene Ontology annotations
Aspect: biological process
Evidence codes: IEA electronic annotation

Genes annotated directly (2):
- PROX1 (prospero homeobox 1): involved in, IEA
- BMPR2 (bone morphogenetic protein receptor type 2): involved in, IEA

Further genes annotated to more specific terms (1):
- NR2F2 (nuclear receptor subfamily 2 group F member 2)

GO term: lymphatic endothelial cell differentiation
The process in which a venous blood vessel endothelial cell acquires specialized features of a lymphatic vessel endothelial cell, a thin flattened cell that lines the inside surfaces of lymph vessels.
Identifier: GO:0060836
Parent terms: is a endothelial cell differentiation; part of lymph vessel development
Child terms with annotated genes: lymphatic endothelial cell fate commitment (2)
